Organism: Homo sapiens
Source: miEAA, miRPathDB GO Molecular function mature

microRNAs (1):
- hsa-miR-149-5p

microRNA set: interleukin-6 receptor binding
